Organism: Caenorhabditis elegans
Source: WormEnrichr library Coexpression Predicted GO Molecular Function 2018
Set type: genes predicted for the term from their co-expression with genes already linked to it

Genes (164):
ctl-2, mxl-1, sod-4, mrps-11, mpc-2, trpp-4, odc-1, F37F2.2, F49C12.12, mrpl-13, pnp-1, gtf-2H3, ufc-1, gtf-2A2, ugt-14, nlp-31, gstk-1, Y57G11C.33, Y39B6A.3, mdt-10, pfn-3, pyp-1, coq-3, cal-8, ucr-11,
dlc-2, spp-5, maoc-1, Y82E9BR.14, aqp-10, T13F2.2, taf-13, dlc-3, C46G7.1, sec-61.B, cysl-2, plp-1, ctl-1, pbs-4, mtss-1, C07H6.2, tsen-34, C14B9.10, mdt-9, F55C10.5, C32E8.9, natb-1, B0228.7, josd-1, nxt-1,
exos-3, abts-4, ugt-11, gst-43, anat-1, vem-1, sec-61.G, rab-19, alh-4, C47B2.2, lsm-8, rhi-1, hint-3, F26D11.1, cex-2, F45G2.9, ugt-13, mrpl-16, sdhd-1, comt-5, clk-1, C49H3.4, mai-1, gob-1, F42H10.6,
mrpl-39, T20B3.1, aqp-9, uev-2, ZK1290.5, dhfr-1, mals-1, ugt-23, D2021.4, T27E9.2, C25H3.14, trpp-5, cyn-6, acl-2, vha-9, rpc-25, arx-7, rpoa-12, elt-7, aprt-1, R11F4.1, cki-2, flp-22, twk-46, tin-10,
ugt-53, gpdh-2, cyp-33C7, ndx-4, rnf-5, scrm-4, F25B4.7, ceeh-2, acsd-1, lpd-8, rfk-1, ugt-51, dao-3, spp-1, ugt-7, tin-13, cex-1, nmat-2, nlp-40, dnj-21, acl-12, cyp-34A9, C47G2.3, ZK550.6, timm-23,
swt-6, pas-6, ndx-8, dhrs-4, lsm-1, rab-6.1, F58H1.3, C17C3.1, cri-2, cal-1, trpp-1, gst-42, hrg-1, C31H2.4, emg-1, F14H3.12, comt-4, K07C5.2, cal-2, trpp-3, hprt-1, rpb-9, alh-12, tli-1, natc-2,
nmrk-1, trx-4, R07E4.3, lsm-7, pfn-1, ech-8, lcmt-1, hadb-1, F52C12.6, mecr-2, rab-39, sod-2, ugt-63, F56C11.3

Gene set: ferrous iron binding (GO:0008198)
